Organism: Homo sapiens
Source: GenCC gene-disease validity submissions

Genes (1):
- ZNF808 (zinc finger protein 808): strong (autosomal recessive, PanelApp Australia) PMID:37308312

Disease: pancreatic agenesis 3
Identifier: MONDO:0975839
